Gene set: Lung V2 (HLCA)-ann Level 3-Submucosal Secretory
Species: Homo sapiens
Database: Enrichr library Azimuth 2023
Set type: marker genes of a cell type
Resource: https://azimuth.hubmapconsortium.org/

Genes (9):
PIP MARCKSL1 ZG16B SEC11C LTF SELENOM PIGR AZGP1 TCN1
